microRNA set: myosin II complex (GO:0016460)
Species: Rattus norvegicus
Database: miEAA, GO Annotations indirect mature

microRNAs (1):
rno-miR-133a-5p
